Gene set: Neuropathy
Species: Homo sapiens
Database: Enrichr library DisGeNET
Set type: genes associated with a disease
Resource: https://www.disgenet.org

Genes (283):
DNAH8 POLG CSF1 MED25 SMN1 GAD1 KIF5A ACKR1 NRTN CLDN7 INS UNC5D IL24 SLC25A19 SLC5A7 RPS6KA6 RNMT HSPB1 VPS13A PPARGC1A FBLN5 ACTB AOC3 KIF1A SNURF
ATL1 MCM3AP STMN1 SUCLA2 AKR1B1 LAMC2 APTX ERCC1 BSCL2 MIR146A GSK3B ATP5F1E LITAF EPO TPI1 SSRP1 TTR MTM1 RAB7A CANX CYP7B1 MFN2 SLC25A46 CYP3A4 SPTLC3
POTEF PSMD9 AP5Z1 IL3 S100A9 HGF YY1 AOC2 HINT1 GAN GCK ABCA2 KCNJ11 PRPH WNK1 LYST TGM2 GSTP1 HSPB3 PRNP XRCC1 DNAJB2 DLL1 GDAP1 ACTG2
YARS2 CDC42 CD86 THOP1 DNM2 CD28 IARS2 NGF HDAC6 LAMA2 DYNC1H1 MAG AIFM1 TXN2 IL10 SMN2 CCL2 NGFR NT3 DHH HFE CEP72 PAK5 MTRFR INSR
SOD1 CCR2 ATXN8OS KIF1B CD1B SOX4 SPTLC1 IFNB1 AGXT MT-ATP8 SNAP29 HNF1A MTMR2 MMP2 SLC9A6 IL23A MMP9 MPZ SLC46A1 APOE TLR4 PDX1 GFRA1 NPBWR1 MPV17
SERPING1 SORT1 MYH14 AMACR ELP6 IDH2 XKR4 DGAT2 IGLV1-40 PSMB6 MIR27A PLEC HK1 CPOX AFG3L2 PMP22 KCNB1 CD1C PEX7 BCR TPR ATM ADIPOQ MTG1 MAPT
GARS1 ZBTB17 FAP TPM3 YARS1 ERBIN SCP2 GJB1 HSP90B2P NEFL GSN IL6 SLC2A4 CCR1 TNF ATXN8 COA3 PHYH HSPB8 RAB7B FGD4 TNFRSF1B GFRA2 ADA2 SETX
NTRK1 CNTF OPA1 GDNF RETREG1 TMPO SURF1 NTF3 FIG4 PON1 CA2 AP1S1 DSP HPGDS TRDN PNKP PPOX TMPRSS6 CTLA4 CD80 ALDH2 EIF3K MTHFR GCLC MAPK14
MAD2L1BP NAGA PRKAR1A HNF4A PRX IGHMBP2 PMP2 SLC5A5 DNAJB5 CYP2C8 CHSY1 LMNA PLP1 AARS1 MORC2 SNRPN INF2 PTGIS GPT CHMP1B SH3TC2 PIN1 MT-TK NDRG1 SLC52A3
IGLV1-44 APP AAAS TRPA1 HADHA MFF CSF2 CLDN1 SCN11A IDH1 PDSS1 HMBS FDXR MNDA REN NF2 PNPLA6 ADH1B BDNF AR IL2 CYP27A1 LPIN1 SEPTIN9 OCLN
PRPS1 TWNK SOX10 APOA2 CYP3A5 ABCC8 PEX5 KRAS TRIM2 CCR5 GJB3 HSP90AA1 MBS2 AAA1 IL4 FCGR3A SPTLC2 SCYL1 CD1A EGR2 SCN9A TRPV4 MIR128-1 TYMP SST
HADHB EPHA5 TFG AFP GSTM1 ABCB1 PDE4D SCO2
